# Anaplastic astrocytoma ORPHA:251589

Organism: Homo sapiens
Source: Enrichr library Orphanet Augmented 2021
Set type: genes associated with a disease
Resource: http://www.orphadata.org/

Genes (101):
ACAA1 ACADS ACO2 ACTR1B AKR7A2 AKT1 ALDH4A1 ALKBH7 APEH ARL6IP4 ATG4D ATP5F1D ATP5MC2 BCKDHA BCKDK C16orf86 CBFA2T3 CHCHD10 CKM COPE COX5A COX5B COX6A2 COX8A CPT2
CPTP CRYL1 CYC1 DCAF11 DCXR DEGS2 DGCR6L DHRS4 DNAJC4 DNPH1 ECH1 ECHS1 ECI1 EEFSEC EMID1 ENDOG FAAH FAM234A FBXW5 FIS1 FITM1 GADD45G GPT GRAMD4 GRK2
HADH HINT2 HMGCS2 HSD17B8 IDH2 LDHD LMF1 LRRC14B LTC4S MACROD1 MB MCRIP2 MDH2 MED16 MGMT MPG MPND MPST MZT2B NDUFA13 NDUFB7 NDUFV1 NRAP NUDT16L1 NUDT8
PCCB PCYT2 PFKL PMVK PRADC1 PTP4A3 PXMP2 RAB40C REPIN1 ROGDI SCRN2 SGSM3 SLC25A11 SPPL2B STARD10 TM7SF2 TMEM141 TMEM219 TRAPPC6A TRPT1 ULK3 UQCRC1 VPS51 ZNF524 ZNF672
ZNF710
